protein C inhibitor-coagulation factor Xa complex
Homo sapiens, Gene Ontology annotations

A heterodimeric protein complex that contains protein C inhibitor (SERPINA5) and coagulation factor Xa (F10); formation of the complex inhibits the serine protease activity of coagulation factor Xa.

Identifier: GO:0097182
Synonyms: PCI-coagulation factor Xa complex; plasma serine protease inhibitor-coagulation factor Xa complex; serpin A5-coagulation factor Xa complex; SERPINA5-coagulation factor Xa complex
Parent terms: is a serine protease inhibitor complex
Aspect: cellular component
Evidence codes: IDA direct assay

Genes annotated directly (1):
- SERPINA5 (serpin family A member 5): part of, IDA PMID:6323392
